Relations of Homo sapiens RND1 in curated interaction databases, through Pathway Commons

RND1 interacts with ABCC1 (BioGRID) [PMID 31871319]; ACBD3 (BioGRID) [PMID 31871319]; ACSL3 (BioGRID) [PMID 31871319]; ADCY9 (BioGRID) [PMID 31871319]; ADD3 (BioGRID) [PMID 31871319]; ADGRL2 (BioGRID) [PMID 31871319]; AFG3L2 (BioGRID) [PMID 31871319]; AHSG (BioGRID) [PMID 31871319]; ALDH3A2 (BioGRID) [PMID 31871319]; ALPL (BioGRID) [PMID 31871319]; ANKRD26 (BioGRID) [PMID 31871319]; APP (BioGRID) [PMID 31871319]; ARFIP2 (IntAct/BioGRID) [PMID 32296183]; ARHGAP35 (IntAct/DIP/BioGRID) [PMID 22807448, 25531777]; ARHGAP5 (BioGRID) [PMID 12842009, 31871319]; ARL13B (BioGRID) [PMID 31871319]; ATP2B1 (BioGRID) [PMID 31871319]; BAIAP2 (BioGRID) [PMID 31871319]; BASP1 (BioGRID) [PMID 31871319]; BMPR2 (BioGRID) [PMID 31871319]; BRAF (BioGRID) [PMID 31871319]; BSG (BioGRID) [PMID 31871319]; C2CD5 (BioGRID) [PMID 31871319]; CANX (BioGRID) [PMID 31871319]; CAV1 (BioGRID) [PMID 31871319].
RND1 interacts with CAVIN1 (BioGRID) [PMID 31871319]; CBARP (BioGRID) [PMID 31871319]; CCDC8 (BioGRID) [PMID 31871319]; CCDC88A (BioGRID) [PMID 31871319]; CCNI (BioGRID) [PMID 30797814]; CD44 (BioGRID) [PMID 31871319]; CDC42BPA (BioGRID) [PMID 31871319]; CDK5 (BioGRID) [PMID 31871319]; CFL2 (BioGRID) [PMID 31871319]; CKAP4 (BioGRID) [PMID 31871319]; CLTC (BioGRID) [PMID 31871319]; CNP (BioGRID) [PMID 31871319]; COPS2 (BioGRID) [PMID 30797814]; CPD (BioGRID) [PMID 31871319]; CPNE8 (BioGRID) [PMID 31871319]; CREB3L2 (IntAct/BioGRID) [PMID 18255255]; CTNNB1 (BioGRID) [PMID 31871319]; CTNND1 (BioGRID) [PMID 31871319]; CUL7 (BioGRID) [PMID 31871319]; CXADR (BioGRID) [PMID 31871319]; DEPDC1B (BioGRID) [PMID 31871319]; DHCR7 (BioGRID) [PMID 31871319]; DLG1 (BioGRID) [PMID 31871319]; DLG5 (BioGRID) [PMID 31871319]; DSC1 (BioGRID) [PMID 31871319].
RND1 interacts with DSC2 (BioGRID) [PMID 31871319]; DSC3 (BioGRID) [PMID 31871319]; DSG1 (BioGRID) [PMID 31871319]; DSG2 (BioGRID) [PMID 31871319]; DSP (BioGRID) [PMID 31871319]; DST (BioGRID) [PMID 31871319]; DZIP1 (BioGRID) [PMID 31871319]; EEF1A1 (BioGRID) [PMID 30797814]; EFNB1 (BioGRID) [PMID 31871319]; EFR3A (BioGRID) [PMID 31871319]; EGFR (BioGRID) [PMID 31871319]; EHD4 (BioGRID) [PMID 31871319]; EMC1 (BioGRID) [PMID 31871319]; EPB41L1 (BioGRID) [PMID 31871319]; EPB41L5 (BioGRID) [PMID 31871319]; EPHA2 (BioGRID) [PMID 31871319]; EPHA7 (BioGRID) [PMID 31871319]; EPHB4 (BioGRID) [PMID 31871319]; EPSTI1 (BioGRID) [PMID 31871319]; ERBIN (BioGRID) [PMID 31871319]; ESYT1 (BioGRID) [PMID 31871319]; FABP5 (BioGRID) [PMID 31871319]; FAM131B (BioGRID) [PMID 31871319]; FAM135A (BioGRID) [PMID 31871319]; FAM171A1 (BioGRID) [PMID 31871319].
RND1 interacts with FAM83B (BioGRID) [PMID 31871319]; FARSB (BioGRID) [PMID 31871319]; FERMT2 (BioGRID) [PMID 31871319]; FHOD1 (BioGRID) [PMID 18786395]; FLOT2 (BioGRID) [PMID 31871319]; FLRT2 (BioGRID) [PMID 31871319]; FLVCR1 (BioGRID) [PMID 31871319]; FNBP1 (BioGRID) [PMID 31871319]; FRS2 (HPRD) [PMID 15738000]; FRS3 (HPRD) [PMID 15738000]; FTSJ1 (BioGRID) [PMID 31871319]; GANAB (BioGRID) [PMID 31871319]; GJA1 (BioGRID) [PMID 31871319]; GNAS (BioGRID) [PMID 31871319]; GOLGA7 (BioGRID) [PMID 31871319]; GPX8 (IntAct/BioGRID) [PMID 32296183]; GRB7 (IntAct/BioGRID/HPRD) [PMID 10664463]; HLA-A (BioGRID) [PMID 31871319]; HLA-C (BioGRID) [PMID 31871319]; HMGN2 (BioGRID) [PMID 31871319]; ID3 (IntAct/BioGRID) [PMID 18255255]; IGF2R (BioGRID) [PMID 31871319]; IMMT (BioGRID) [PMID 31871319]; INF2 (BioGRID) [PMID 31871319]; ITCH (BioGRID) [PMID 31871319].
RND1 interacts with ITGAV (BioGRID) [PMID 31871319]; ITGB1 (BioGRID) [PMID 31871319]; ITM2C (BioGRID) [PMID 31871319]; JAK1 (BioGRID) [PMID 31871319]; JPH1 (BioGRID) [PMID 31871319]; JUP (BioGRID) [PMID 31871319]; KCNB2 (BioGRID) [PMID 31871319]; KIAA1549 (BioGRID) [PMID 31871319]; KIDINS220 (BioGRID) [PMID 31871319]; KIF14 (BioGRID) [PMID 31871319]; KIF26B (BioGRID) [PMID 31871319]; KIRREL1 (BioGRID) [PMID 31871319]; KPRP (BioGRID) [PMID 31871319]; KRT17 (BioGRID) [PMID 31871319]; KRT5 (BioGRID) [PMID 31871319]; LAMTOR1 (BioGRID) [PMID 31871319]; LEMD3 (BioGRID) [PMID 31871319]; LGALS7 (BioGRID) [PMID 31871319]; LGALS7B (BioGRID) [PMID 31871319]; LGR5 (BioGRID) [PMID 31871319]; LLGL1 (BioGRID) [PMID 31871319]; LMAN1 (BioGRID) [PMID 31871319]; LNPEP (BioGRID) [PMID 31871319]; LONP1 (BioGRID) [PMID 31871319]; LRRC59 (BioGRID) [PMID 31871319].
RND1 interacts with LSR (BioGRID) [PMID 31871319]; MARCKS (BioGRID) [PMID 31871319]; MARK2 (BioGRID) [PMID 31871319]; MARK3 (BioGRID) [PMID 31871319]; MCAM (BioGRID) [PMID 31871319]; MPP7 (BioGRID) [PMID 31871319]; MTMR1 (BioGRID) [PMID 31871319]; MUC13 (BioGRID) [PMID 31871319]; MYH7 (BioGRID) [PMID 30797814]; MYOF (BioGRID) [PMID 31871319]; MYOM3 (BioGRID) [PMID 30797814]; MYZAP (BioGRID) [PMID 30797814]; NCLN (BioGRID) [PMID 31871319]; NECTIN3 (BioGRID) [PMID 31871319]; NEDD1 (BioGRID) [PMID 30797814]; NFAT5 (BioGRID) [PMID 31871319]; NIBAN2 (BioGRID) [PMID 31871319]; NISCH (BioGRID) [PMID 31871319]; NOL6 (BioGRID) [PMID 31871319]; NOTCH1 (BioGRID) [PMID 31871319]; NOTCH2 (BioGRID) [PMID 31871319]; NSFL1C (BioGRID) [PMID 31871319]; NUMB (BioGRID) [PMID 31871319]; OCLN (BioGRID) [PMID 31871319]; OSBPL8 (BioGRID) [PMID 31871319].
RND1 interacts with PACSIN2 (BioGRID) [PMID 31871319]; PACSIN3 (BioGRID) [PMID 31871319]; PAIP1 (BioGRID) [PMID 30797814]; PARD3 (BioGRID) [PMID 31871319]; PCDH7 (BioGRID) [PMID 31871319]; PCDHGA5 (BioGRID) [PMID 31871319]; PDE6D (BioGRID/HPRD) [PMID 11786539, 11980706]; PDHB (BioGRID) [PMID 31871319]; PDHX (BioGRID) [PMID 31871319]; PEAK1 (BioGRID) [PMID 31871319]; PIK3R1 (BioGRID) [PMID 31871319]; PIK3R2 (BioGRID) [PMID 31871319]; PKHD1 (BioGRID) [PMID 31871319]; PKP4 (BioGRID) [PMID 31871319]; PLD3 (BioGRID) [PMID 31871319]; PLEKHA5 (BioGRID) [PMID 31871319]; PLEKHG5 (BioGRID) [PMID 20811643, 22807448]; PLXNA1 (BioGRID/HPRD) [PMID 11108845, 31871319]; PLXNB1 (BIND/IntAct/DIP/BioGRID/HPRD) [PMID 12730235, 14732713, 15297673, 22807448, 25531777, 29040270]; PLXNB2 (IntAct/BioGRID/HPRD) [PMID 12730235, 29040270]; PPFIA1 (BioGRID) [PMID 31871319]; PPFIBP1 (BioGRID) [PMID 31871319]; PPIA (BioGRID) [PMID 31871319]; PRKCI (BioGRID) [PMID 31871319]; PSMB5 (BioGRID) [PMID 20980621].
RND1 interacts with PSMD1 (BioGRID) [PMID 31871319]; PTPN1 (BioGRID) [PMID 31871319]; PTPN13 (BioGRID) [PMID 31871319]; PTPRF (BioGRID) [PMID 31871319]; PTPRG (BioGRID) [PMID 31871319]; RAI14 (BioGRID) [PMID 30797814, 31871319]; RALGAPA1 (BioGRID) [PMID 31871319]; RASAL2 (BioGRID) [PMID 31871319]; RBMX (BioGRID) [PMID 31871319]; RGS14 (BioGRID) [PMID 22807448]; RICTOR (BioGRID) [PMID 31871319]; ROBO1 (BioGRID) [PMID 31871319]; ROR2 (BioGRID) [PMID 31871319]; RPL29 (BioGRID) [PMID 31871319]; RPN1 (BioGRID) [PMID 31871319]; RPS12 (BioGRID) [PMID 31871319]; RRAS2 (BioGRID) [PMID 31871319]; SBF1 (BioGRID) [PMID 31871319]; SCRIB (BioGRID) [PMID 31871319]; SH3BP4 (BioGRID) [PMID 31871319]; SLC12A2 (BioGRID) [PMID 31871319]; SLC12A4 (BioGRID) [PMID 31871319]; SLC12A7 (BioGRID) [PMID 31871319]; SLC19A1 (BioGRID) [PMID 31871319]; SLC1A5 (BioGRID) [PMID 31871319].
RND1 interacts with SLC25A1 (BioGRID) [PMID 31871319]; SLC2A1 (BioGRID) [PMID 31871319]; SLC30A1 (BioGRID) [PMID 31871319]; SLC38A1 (BioGRID) [PMID 31871319]; SLC38A2 (BioGRID) [PMID 31871319]; SLC39A10 (BioGRID) [PMID 31871319]; SLC39A14 (BioGRID) [PMID 31871319]; SLC39A6 (BioGRID) [PMID 31871319]; SLC3A2 (BioGRID) [PMID 31871319]; SLC4A7 (BioGRID) [PMID 31871319]; SLC6A15 (BioGRID) [PMID 31871319]; SLC6A8 (BioGRID) [PMID 31871319]; SLC7A11 (BioGRID) [PMID 31871319]; SLC7A5 (BioGRID) [PMID 31871319]; SLITRK4 (BioGRID) [PMID 31871319]; SLITRK5 (BioGRID) [PMID 31871319]; SNAP23 (BioGRID) [PMID 31871319]; SPTAN1 (BioGRID) [PMID 31871319]; SPTBN1 (BioGRID) [PMID 31871319]; SPTBN2 (BioGRID) [PMID 31871319]; SRP9 (BioGRID) [PMID 31871319]; STEAP3 (BioGRID) [PMID 31871319]; STX12 (BioGRID) [PMID 31871319]; STX6 (BioGRID) [PMID 31871319]; TBC1D2B (BioGRID) [PMID 31871319].
RND1 interacts with TFRC (BioGRID) [PMID 31871319]; TGM3 (BioGRID) [PMID 31871319]; TIMM17B (HPRD) [PMID 11940653]; TMEM59 (BioGRID) [PMID 31871319]; TMPO (BioGRID) [PMID 31871319]; TRPM7 (BioGRID) [PMID 31871319]; TSC22D1 (IntAct) [PMID 34681573]; TUBA1B (BioGRID) [PMID 31871319]; TXNL1 (BioGRID) [PMID 31871319]; UBA1 (BioGRID) [PMID 31871319]; UBXN11 (BioGRID) [PMID 11940653]; UNC5B (BioGRID) [PMID 31871319]; USP36 (BioGRID) [PMID 31871319]; VAMP2 (BioGRID) [PMID 31871319]; VAMP3 (BioGRID) [PMID 31871319]; VANGL1 (BioGRID) [PMID 31871319]; VANGL2 (BioGRID) [PMID 31871319]; VRK2 (BioGRID) [PMID 31871319]; WDR6 (BioGRID) [PMID 31871319]; XPR1 (BioGRID) [PMID 31871319]; YES1 (BioGRID) [PMID 31871319]; YKT6 (BioGRID) [PMID 31871319]; ZDHHC5 (BioGRID) [PMID 31871319]; ZNF212 (IntAct/BioGRID) [PMID 18255255].